Organism: Homo sapiens
Source: Harmonizome dataset HMDB Metabolites of Enzymes
Set type: metabolite
Association: protein-metabolite associations by manual literature curation
Measurement: association by literature curation

Genes (57):
ABCA7, ACER1, ACER2, ASAH1, ASAH2, ASAH2B, B3GALT5, B3GNT5, CD1A, CD1B, CD1C, CD1D, CD1E, CERS1, CERS5, CERT1, CPTP, ENPP7, GALC, GBA1, GBA2, GBGT1, GLTP, GLTPD2, GM2A,
GPAA1, KLRB1, LBP, NPC2, PIGA, PIGB, PIGC, PIGF, PIGG, PIGH, PIGK, PIGL, PIGM, PIGN, PIGO, PIGP, PIGQ, PIGS, PIGT, PIGU, PIGV, PIGW, PIGX, PIGY, PIGZ,
PLEKHA8, PLEKHA8P1, SMPD1, SMPD2, SMPD3, SMPD4, UGCG

Gene list: Tetrahexosylceramide (d18:1/26:0)
Link: http://www.hmdb.ca/metabolites/HMDB04966
